Organism: Dictyostelium discoideum
Source: Gene Ontology annotations
Aspect: molecular function
Evidence codes: IBA biological aspect of ancestor

Genes annotated directly (1):
- sir2D (NAD(+)-dependent deacetylase, silent information regulator protein family protein): enables, IBA

GO term: histone H3K14 deacetylase activity, NAD-dependent
Catalysis of the reaction: histone H3 N6-acetyl-L-lysine (position 14) + NAD+ + H2O = histone H3 L-lysine (position 14) + 2''-O-acetyl-ADP-D-ribose + nicotinamide. This reaction transfers an acetyl group attached to a lysine residue in H3K14 to NAD, producing nicotinamide.
Identifier: GO:0032041
Synonyms: NAD-dependent histone deacetylase activity (H3-K14 specific); NAD-dependent histone H3-K14 deacetylase activity; NAD-dependent histone H3K14 deacetylase activity
Parent terms: is a histone deacetylase activity, NAD-dependent; is a histone H3K deacetylase activity
